Organism: Homo sapiens
Source: Harmonizome dataset Pathway Commons Protein-Protein Interactions
Set type: interacting protein
Association: protein-protein associations from low-throughput or high-throughput protein-protein interaction data
Measurement: association by data aggregation

Genes (20):
ABI2, BRK1, BTRC, CSNK2A1, CSNK2A2, CSNK2B, CTNND1, CTNND2, CYFIP1, EGFR, ERBB2, ERBB3, ERBB4, FER, FYN, NCKAP1, PTPN1, SRC, UBQLN4, WASF1

Gene list: PCDH8
protocadherin 8. This gene belongs to the protocadherin gene family, a subfamily of the cadherin superfamily. The gene encodes an integral membrane protein that is thought to function in cell adhesion in a CNS-specific manner. Unlike classical cadherins, which are generally encoded by 15-17 exons, this gene includes only 3 exons. Notable is the large first exon encoding the extracellular region, including 6 cadherin domains and a transmembrane region. Alternative splicing yields isoforms with unique cytoplasmic tails. [provided by RefSeq, Jul 2008] (NCBI Entrez Gene Database, 5100)
Link: http://www.ncbi.nlm.nih.gov/gene/5100
